Disease: fibrodysplasia ossificans progressiva
Species: Homo sapiens
Database: Alliance of Genome Resources disease annotations
Description: A connective tissue disease that is characterized by progressive ossification of skeletal muscle, fascia, tendons, and ligaments and has material basis in heterozygous mutation in the ACVR1 gene.
Identifier: DOID:13374
Synonyms: ACVR1-RELATED CONDITION; FOP; myositis ossificans progressiva; progressive myositis ossificans; progressive ossifying myositis; stone man syndrome
Parent terms: is a autosomal dominant disease; is a connective tissue disease
Evidence codes: IAGP association of genotype and phenotype; IEA electronic annotation

Associated genes (8):
- ACVR1 (activin A receptor type 1): implicated, IAGP; IAGP PMID:26097044; IAGP PMID:32727600 | implicated via orthology, IEA based on Acvr1 (Mmu), sax (Dme)
- ACVRL1 (activin A receptor like type 1): implicated via orthology, IEA based on sax (Dme)
- BMP4 (bone morphogenetic protein 4): implicated via orthology, IEA based on Bmp4 (Mmu)
- BMP5 (bone morphogenetic protein 5): implicated via orthology, IEA based on gbb (Dme)
- BMP6 (bone morphogenetic protein 6): implicated via orthology, IEA based on gbb (Dme)
- BMP7 (bone morphogenetic protein 7): implicated via orthology, IEA based on gbb (Dme)
- BMP8A (bone morphogenetic protein 8a): implicated via orthology, IEA based on gbb (Dme)
- BMP8B (bone morphogenetic protein 8b): implicated via orthology, IEA based on gbb (Dme)
